Organism: Caenorhabditis elegans
Source: Alliance of Genome Resources disease annotations
Evidence codes: IEA electronic annotation

Associated genes (2):
- clec-196 (C-type lectin domain-containing protein): implicated via orthology, IEA based on CLEC7A (Hsa)
- cht-1 (putative endochitinase): implicated via orthology, IEA based on CHIT1 (Hsa)

Further genes annotated to more specific terms (47):
cyp-35A1, C06G1.1, cyp-34A6, rme-4, ZC513.2, cyp-23A1, cyp-35B1, cyp-33C5, cyp-35B3, C06E8.5, dach-1, cyp-33C3, cyp-33D1, cyp-35A2, cyp-33C8, cyp-34A2, cyp-33C9, cyp-34A9, cyp-33C6, T19C3.5, cyp-33B1, cyp-33E2, cyp-35A4, cyp-33D3, cyp-35C1,
cyp-35B2, cyp-35D1, cyp-33C11, cyp-34A10, C05C9.1, cyp-34A5, cyp-36A1, cyp-33C12, cyp-33C1, C55C3.1, let-756, cyp-33C2, cyp-34A7, cyp-33E1, cyp-33A1, cyp-34A1, cyp-35A5, cyp-33C7, cyp-34A8, cyp-33C4, cyp-35A3, F01G10.10

Disease: aspergillosis
An opportunistic mycosis that involves a spectrum of diseases of humans and animals caused by members of the genus Aspergillus infecting lungs, brain, kidney, heart, bone, eyes, sinuses, skin and gastrointestinal tract. It is a serious illnesses in people with a weakened immune system.
Identifier: DOID:13564
Synonyms: aspergilloses; infection due to Aspergillus
Parent terms: is a allergic disease; is a opportunistic mycosis; is a Fungal Lung Diseases; is a Hyalohyphomycosis
Child terms with annotated genes: invasive aspergillosis (48)
